TG(20:4(5Z,8Z,11Z,14Z)/22:5(7Z,10Z,13Z,16Z,19Z)/20:4(5Z,8Z,11Z,14Z))
Homo sapiens, Harmonizome dataset HMDB Metabolites of Enzymes

Link: http://www.hmdb.ca/metabolites/HMDB54309
Set type: metabolite
Association: protein-metabolite associations by manual literature curation
Measurement: association by literature curation

Genes (34):
- MOGAT1 (monoacylglycerol O-acyltransferase 1)
- P4HB (prolyl 4-hydroxylase subunit beta)
- APOA5 (apolipoprotein A5)
- DGAT2 (diacylglycerol O-acyltransferase 2)
- CPT1B (carnitine palmitoyltransferase 1B)
- CPT1A (carnitine palmitoyltransferase 1A)
- MOGAT3 (monoacylglycerol O-acyltransferase 3)
- MGLL (monoglyceride lipase)
- APOE (apolipoprotein E)
- MOGAT2 (monoacylglycerol O-acyltransferase 2)
- SLC27A1 (solute carrier family 27 member 1)
- PNLIP (pancreatic lipase)
- CETP (cholesteryl ester transfer protein)
- MTTP (microsomal triglyceride transfer protein)
- APOC3 (apolipoprotein C3)
- PLB1 (phospholipase B1)
- PNPLA3 (patatin like domain 3, 1-acylglycerol-3-phosphate O-acyltransferase)
- LIPE (lipase E, hormone sensitive type)
- PNLIPRP1 (pancreatic lipase related protein 1)
- LIPF (lipase F, gastric type)
- APOA1 (apolipoprotein A1)
- CD36 (CD36 molecule (CD36 blood group))
- LPL (lipoprotein lipase)
- CPT2 (carnitine palmitoyltransferase 2)
- LIPC (lipase C, hepatic type)
- LIPA (lipase A, lysosomal acid type)
- APOB (apolipoprotein B)
- PNPLA4 (patatin like domain 4, phospholipase and triacylglycerol lipase)
- PNLIPRP2 (pancreatic lipase related protein 2 (gene/pseudogene))
- CEL (carboxyl ester lipase)
- LIPG (lipase G, endothelial type)
- APOA4 (apolipoprotein A4)
- DGAT1 (diacylglycerol O-acyltransferase 1)
- CES1 (carboxylesterase 1)
